Organism: Homo sapiens
Source: Probes & Drugs

Targets (5):
- FPR1 (formyl peptide receptor 1): cellular pActivity 5.82
- GPR65 (G protein-coupled receptor 65): cellular pActivity 5.65
- GRPR (gastrin releasing peptide receptor): antagonist; biochemical pActivity 6.72
- AGTR1 (angiotensin II receptor type 1): cellular pActivity 5.43
- NMBR (neuromedin B receptor): antagonist; biochemical pActivity 9.44; cellular pActivity 9.82

Compound: PD 168368
